# fumarate transmembrane transporter activity

Organism: Canis lupus familiaris
Source: Gene Ontology annotations
Aspect: molecular function
Evidence codes: IBA biological aspect of ancestor; IEA electronic annotation

Enables the transfer of fumarate from one side of a membrane to the other. Fumarate is a key intermediate in metabolism and is formed in the TCA cycle from succinate and converted into malate.

Genes annotated directly (1):
- SLC13A2 (solute carrier family 13 member 2): enables, IBA; IEA

Identifier: GO:0015138
Parent terms: is a C4-dicarboxylate transmembrane transporter activity
